Organism: Homo sapiens
Source: Harmonizome dataset DisGeNET Gene-Phenotype Associations
Set type: phenotype
Association: gene-phenotype associations curated from genetic association studies
Measurement: genetic association by data aggregation from genome-wide association and other genetic association studies

Genes (42):
MYF6, TENT5A, ZMPSTE24, RTTN, LMOD3, P3H1, SERPINH1, OBSL1, RYR1, COL2A1, CHRNA1, CHRNG, LIFR, WNT1, TRPV6, NEB, MTMR14, KLC4, SCARF2, CHRND, TBCE, COL11A1, SEC24D, KLHL40, FAM111A,
MAMLD1, EXOC6B, DNM2, PPP3CA, BIN1, SKI, KLHL41, SOX9, HDAC6, ORC1, CUL7, LMNA, POLR3A, MTM1, ACTA1, CCDC8, MUSK

Gene list: Thin Rib
Link: https://www.disgenet.org/browser/0/1/0/C0426818
